# MERTK

Organism: Homo sapiens
Source: Harmonizome dataset PhosphoSitePlus Substrates of Kinases
Set type: kinase
Association: substrate-kinase associations from low-throughput or high-throughput phosphoproteomics data
Measurement: association by data aggregation

MER proto-oncogene, tyrosine kinase. This gene is a member of the MER/AXL/TYRO3 receptor kinase family and encodes a transmembrane protein with two fibronectin type-III domains, two Ig-like C2-type (immunoglobulin-like) domains, and one tyrosine kinase domain. Mutations in this gene have been associated with disruption of the retinal pigment epithelium (RPE) phagocytosis pathway and onset of autosomal recessive retinitis pigmentosa (RP). [provided by RefSeq, Jul 2008] (NCBI Entrez Gene Database, 10461)

Genes (1):
MERTK

Link: http://www.ncbi.nlm.nih.gov/gene/10461
